Organism: Homo sapiens
Source: Enrichr library HomoloGene
Set type: genes grouped by the oldest clade in which they have homologs
Resource: http://www.ncbi.nlm.nih.gov/homologene

Genes (1451):
ABCA3, ABCB8, ABCB9, ABCD4, ABHD14B, ABHD16A, ABHD5, ABRA, ACAA2, ACAD8, ACADM, ACADVL, ACE2, ACER2, ACP1, ACP2, ACP3, ACTR1A, ADAM12, ADAM17, ADAMTS9, ADARB1, ADCY5, ADCY9, ADD1,
ADGRL2, ADPGK, ADRA1A, ADRA2A, ADRA2B, AFDN, AFMID, AGAP1, AGBL4, AGMO, AGPAT1, AGPS, AGRN, AIFM1, AIP, AK5, AKT1, ALDH1L1, ALDH8A1, ALDOC, ALG10B, ALKBH1, ALKBH4, ALKBH7, AMDHD1,
AMFR, AMPH, AMY2B, ANGEL2, ANKFY1, ANKMY2, ANKRD13A, ANKRD13C, ANKRD49, ANKS3, ANKZF1, ANO8, ANOS1, AP1M2, AP3M1, APP, AQP10, AQP8, ARB2A, ARF1, ARF5, ARFGEF3, ARFIP2, ARHGAP15, ARHGAP26,
ARHGEF16, ARHGEF7, ARL3, ARL5C, ARL6, ARL6IP5, ARPC5, ARRB1, ARRDC2, ARSF, ASAH1, ASIC1, ASNS, ASPDH, ATE1, ATG101, ATG2A, ATG4D, ATL2, ATP1A3, ATP6V1G1, ATP8A1, ATP8B2, ATPSCKMT, ATRN,
ATXN3, AUP1, AVL9, AVPR1A, B3GALT6, B3GAT3, B3GLCT, B4GALT2, B4GALT5, B4GALT7, B9D1, B9D2, BAG2, BAIAP3, BANF1, BBS1, BBS2, BBS4, BBS5, BBS7, BBS9, BCAP31, BEST2, BICC1, BICD2,
BKGD, BLOC1S1, BLTP2, BMP10, BMPR1B, BOLA1, BPHL, BPNT1, BPNT2, BRAF, BRD7, BROX, BRSK2, BTBD2, BTBD9, BTF3L4, BUD13, C1GALT1, C1orf50, C1QBP, C4orf33, C7orf25, C8orf82, CA10, CA5A,
CACNA1B, CACNA1D, CACNB4, CADPS, CALHM5, CALU, CAMK2D, CAMKK2, CAND1, CANT1, CAPN15, CAPN5, CAPN8, CASK, CASQ1, CC2D1A, CCDC186, CCDC51, CCKAR, CCNY, CD109, CD2BP2, CD36, CD63, CD82,
CDC14A, CDC37, CDC42BPA, CDK1, CDK14, CDK17, CDK6, CDK8, CDKL1, CELF2, CELSR1, CERS1, CERT1, CFH, CHAC1, CHAT, CHDH, CHIC1, CHMP7, CHN2, CHP1, CHP2, CHPF, CHRM1, CHRNA10,
CHRNA6, CHRNA7, CHSY3, CIB2, CISD1, CKS1B, CKS2, CLASP2, CLCN2, CLEC16A, CLPTM1L, CLSTN1, CMTR1, CNGA3, CNGB1, CNIH1, CNPY3, CNTN4, CNTNAP5, COA7, COL4A2, CORO7, CORO7-PAM16, COX10, COX5A,
CPB2, CPD, CPE, CPNE5, CPSF4, CPTP, CRACR2A, CRELD2, CRHR1, CRIM1, CRIP1, CRK, CRLS1, CROT, CRTAP, CRYZ, CSK, CSRP2, CTBP1, CTNNA2, CTNNAL1, CTNNB1, CTSZ, CUBN, CUL2,
CUL5, CUTC, CWF19L2, CYB5R4, CYFIP1, CYP24A1, CYP2A13, CYP2A6, CYP2A7, CYP2J2, CYP4V2, CYRIA, CYTH3, DAP3, DAPK1, DBH, DBNL, DCAF1, DCC, DCHS1, DCLK1, DCLK3, DCST2, DCTN2, DCTN4,
DCTN6, DCXR, DDHD1, DDR2, DDX1, DDX10, DDX17, DDX24, DDX27, DDX43, DDX60, DENND5A, DENND6B, DERA, DERL1, DGKB, DGKQ, DGKZ, DHRS1, DHRS7B, DHTKD1, DHX34, DHX9, DIP2C, DIRAS1,
DISP1, DLG2, DMGDH, DMXL2, DNAJB6, DNAJC1, DNAJC10, DNAJC16, DNAJC8, DNASE2, DNASE2B, DNM1, DOCK1, DOCK9, DPF3, DPH3, DPP10, DPP8, DPY19L1, DPYD, DRAM2, DRD2, DRD3, DROSHA, DST,
DTNB, DTWD1, DUOXA1, DUSP11, DUSP14, DVL2, DYNC1LI2, DYNC2H1, DYNC2LI1, DYNLRB1, DYSF, EBF1, EBNA1BP2, ECHDC1, ECI2, ECSIT, EDEM3, EEF1D, EEF2K, EEFSEC, EFHD2, EFR3B, EGFLAM, EI24, EIF1AD,
EIF1AY, ELAPOR2, ELAVL4, ELMO1, ELOVL6, EMC7, EML2, ENDOU, ENPP4, ENPP6, EOGT, EPB41L2, EPG5, EPHA4, EPHX4, EPS15L1, EPS8L1, ERAL1, ERAP2, ERGIC1, ERI3, ERLEC1, ERN1, ERO1B, ERP44,
ESRP2, ETFBKMT, EXD3, EXOC3, EXOC4, EXOC8, EXT1, FABP4, FADS2, FAIM, FAIM2, FAM135A, FAM151B, FAM76A, FASN, FAT1, FAU, FAXC, FAXDC2, FBLN1, FBXO11, FBXO25, FBXO45, FBXW11, FBXW9,
FCN3, FEM1C, FER, FERMT2, FERRY3, FES, FEZ2, FGD2, FGFR3, FGFRL1, FHL2, FHOD1, FICD, FIS1, FITM2, FKBP9, FLCN, FLII, FLNA, FNBP1, FOXRED1, FPGT, FRG1, FRK, FRRS1,
FRYL, FUBP3, FUCA2, FURIN, FUT3, FUT8, FYN, FZD8, GABBR1, GABBR2, GABRA6, GABRB3, GALC, GALNT1, GALNT10, GALNT11, GALNT2, GALNT7, GALR1, GALR2, GCHFR, GCLM, GCNT3, GDE1, GDF11,
GFER, GGACT, GGCT, GHITM, GIPC1, GK5, GLCE, GLG1, GLRA1, GLRA3, GLRA4, GLRX, GLS, GLTP, GLYCTK, GMCL1, GMFG, GMPR2, GMPS, GNA11, GNA12, GNAI1, GNAO1, GNAS, GOLGA5,
GOLGA7, GOLPH3, GOPC, GOSR2, GPALPP1, GPAM, GPATCH3, GPC4, GPKOW, GPSM2, GPX5, GRB2, GRIA3, GRIK1, GRIN2D, GRK3, GRK5, GRM3, GRM7, GRXCR1, GSPT2, GSTK1, GTF2E1, GTF2E2, GTF2F2,
GTF3C5, GTPBP10, GTPBP2, GTPBP6, GUCY1B1, GULP1, GUSB, GYG2, H2BC11, H4C12, HACL2, HADHA, HADHB, HAL, HCFC1, HCRTR2, HDAC6, HDDC3, HDHD2, HDLBP, HEATR5B, HECTD1, HELQ, HERC3, HEXD,
HGS, HHAT, HMBOX1, HMCN1, HMGB2, HNF4G, HNRNPF, HNRNPH1, HNRNPL, HPGDS, HPRT1, HS6ST2, HSD17B6, HSPA13, HSPG2, HTATIP2, HTR1A, HTR1B, HTR1D, HTR2A, HTR7, HYAL1, HYI, IFT122, IFT140,
IFT172, IFT38, IFT46, IFT52, IFT56, IFT57, IFT70B, IFT74, IFT80, IFT81, IFT88, IGBP1, IGF1R, ILF2, ILK, IMMT, INPP5A, INPP5F, INTS13, INVS, IP6K1, IQGAP3, ISL1, ISOC2, ITFG1,
ITGA6, ITGA8, ITGB1, ITPR1, ITSN1, IVNS1ABP, IWS1, IYD, JKAMP, JMJD6, JMJD8, JOSD2, KATNIP, KCNA3, KCNC1, KCNC2, KCND2, KCNJ12, KCNJ2, KCNK1, KCNK12, KCNMA1, KCNQ1, KCNQ5, KCNT1,
KCTD10, KCTD2, KCTD3, KCTD8, KDM4A, KDM5B, KDM6A, KIAA2013, KIDINS220, KIF13A, KIF17, KIF19, KIF1A, KIF21A, KIF23, KIF28P, KIF2C, KIF3A, KIF3B, KIFAP3, KLC1, KLHDC10, KLHL18, KLHL20, KLHL3,
KLHL8, KMT5A, KMT5B, KPNA4, KRAS, KRI1, KRIT1, L2HGDH, L3MBTL2, LACTB, LAMA2, LAMA5, LAMB2, LAMC1, LASP1, LDB2, LEPROTL1, LHCGR, LHFPL5, LHPP, LIMS1, LIN7B, LIN9, LMAN1, LMBR1L,
LMF2, LMLN, LMNB1, LMNB2, LMX1B, LNPK, LOC100132874, LOC100996758, LOC102724788, LPCAT3, LPGAT1, LRIG3, LRP2, LRRC15, LRRC47, LRRC58, LRRC59, LTV1, LZIC, MAB21L1, MACO1, MADD, MAGI2, MALT1, MANF,
MAP1LC3A, MAP2K6, MAP2K7, MAP4K3, MAPK15, MAPK8, MAPKAPK3, MAPKBP1, MARK3, MAU2, MBOAT7, MCEE, MCFD2, MCOLN3, MCU, MED10, MED17, MED18, MED20, MED23, MEGF11, MEGF6, MESD, METTL16, METTL17,
METTL26, METTL9, MFN2, MFSD11, MFSD6, MFSD8, MGAT5, MICU3, MITD1, MKNK2, MKRN1, MLEC, MMAA, MMACHC, MMADHC, MMD2, MMEL1, MMP13, MMP14, MMP17, MMUT, MOB3A, MOGAT2, MON2, MORF4L1,
MOSPD1, MOSPD2, MPP7, MPPE1, MPPED1, MPV17L2, MRAS, MRPL15, MRPL16, MRPL19, MRPL2, MRPL22, MRPL24, MRPL28, MRPL40, MRPL43, MRPL46, MRPS10, MRPS16, MRPS18C, MRPS2, MRPS22, MRPS24, MRPS25, MRPS35,
MRPS5, MRPS9, MSN, MSRB2, MT-ND4, MTA3, MTARC1, MTCH2, MTFP1, MTM1, MTMR8, MTMR9, MTPN, MTR, MTRR, MTX1, MTX2, MVB12B, MYCBP2, MYH10, MYH7B, MYL11, MYL12B, MYL6, MYO1D,
MYO1E, MYO6, MYO7B, MYRFL, NAA10, NAA60, NAAA, NADK2, NAGK, NALCN, NAPG, NBEA, NCAM1, NCEH1, NCK2, NDST2, NDUFA10, NDUFA12, NDUFA5, NDUFA8, NDUFAB1, NDUFAF1, NDUFAF3, NDUFB10, NDUFB9,
NDUFS6, NEK7, NEK8, NETO2, NEURL1B, NEUROD6, NHERF2, NIM1K, NKIRAS1, NLGN4Y, NLK, NMUR2, NOA1, NPEPL1, NPHP4, NPR2, NPRL3, NPY1R, NPY2R, NPY4R, NR2E1, NR2F1, NRCAM, NRXN1, NSUN4,
NT5C3A, NTN1, NUCB2, NUDCD1, NUDT13, NUDT14, NUDT19, NUDT2, NUDT3, NUDT8, NUDT9, NUP210, NXNL2, OGA, OGFOD1, OPA1, OSBPL2, OSBPL9, OSCP1, OSGIN2, OSTF1, OVCA2, OXSR1, P4HA1, PAAF1,
PACS2, PACSIN2, PAF1, PAFAH2, PAH, PAICS, PAK5, PAM, PAM16, PAQR3, PAQR8, PARD6G, PARVA, PAX6, PAXBP1, PBRM1, PBX1, PCCA, PCCB, PCDH15, PCGF3, PCK2, PCMTD2, PCSK1, PCSK2,
PCYT1A, PDCD10, PDE10A, PDE1C, PDE4D, PDE6D, PDE8A, PDGFRA, PDP1, PDPR, PDXDC1, PELI2, PEX13, PEX5, PFKFB3, PFKM, PGAM5, PGAP2, PGPEP1, PHF10, PHKA2, PHKB, PHKG2, PHLPP2, PHPT1,
PHYH, PHYHIPL, PI4K2A, PI4KB, PICK1, PIEZO2, PIF1, PIGO, PIGQ, PIK3C2A, PIK3CA, PIK3R1, PIM1, PINK1, PIP4K2B, PIP4P1, PIP5K1A, PITPNB, PITPNM2, PIWIL1, PKD2, PKN2, PLA2G6, PLBD2, PLCB4,
PLCE1, PLCL2, PLCXD2, PLD4, PLEKHD1, PLEKHF2, PLEKHH1, PLG, PLOD3, PLPP1, PLPPR5, PLSCR1, PLXDC2, PLXNA2, PMP2, PMS2, PMVK, PNPLA2, PNPLA4, PNPLA7, PNPLA8, POFUT1, POFUT2, POGK, POLDIP2,
POLH, PON3, PPEF1, PPFIA2, PPFIBP1, PPM1B, PPM1H, PPP1R16A, PPP1R3B, PPP1R8, PPP4R4, PQBP1, PRDM7, PREB, PRKAR1B, PRKCA, PRKCD, PRKCI, PRKCSH, PRKD3, PRKG2, PRKN, PRKX, PRODH, PROM1,
PRPSAP2, PRXL2A, PSENEN, PSKH1, PSMA7, PSME3, PSME4, PTCH1, PTCHD3, PTDSS1, PTK2, PTP4A1, PTPN4, PTPRD, PTS, PUF60, PXDN, PXYLP1, PYROXD1, QDPR, QSOX1, QTGAL, RAB27A, RAB28, RAB30,
RAB32, RAB33B, RAB35, RAB37, RAB39B, RAB3C, RAB3GAP1, RAB3IL1, RAB43, RABGAP1, RABGGTA, RAD21L1, RALA, RALGAPB, RAP2A, RAPGEF4, RAPGEF6, RAPSN, RASA3, RASEF, RASGEF1B, RASGRP3, RASL12, RASSF1, RBM5,
RBPJ, RBSN, RCAN3, RCC1L, REEP2, RFX3, RGL1, RGMB, RGP1, RGS20, RGS6, RHAG, RHBDF2, RHBDL2, RIGI, RILPL1, RIOK3, RMDN1, RMND5B, RNF11, RNF121, RNF185, RNF207, RNF40, RNF7,
RNMT, RO60, ROBO1, ROCK2, ROR2, RORB, RPH3A, RPL17-C18orf32, RPRD1A, RPS25, RPS3A, RPS6KA1, RPS6KA5, RRAGB, RRP1, RSKR, RSPRY1, RSU1, RTCB, RTF2, RYK, RYR2, SAMD8, SARAF, SARM1,
SAXO1, SBF2, SBSPON, SCAMP1, SCAP, SCLY, SCNN1G, SCRIB, SDF4, SDK2, SDR16C5, SEC14L1, SEC63, SELENOI, SEPHS1, SEPSECS, SEPTIN6, SESN3, SESTD1, SETD4, SFRP2, SFT2D3, SFXN1, SFXN2, SFXN3,
SGCD, SGF29, SGK1, SGMS1, SGSM1, SGSM3, SGTA, SH2D4A, SH3GLB2, SHPK, SIDT2, SKP2, SLC12A1, SLC12A4, SLC12A8, SLC13A3, SLC16A10, SLC16A12, SLC16A14, SLC17A5, SLC17A9, SLC18A2, SLC18A3, SLC18B1, SLC19A2,
SLC1A2, SLC1A3, SLC24A1, SLC25A15, SLC25A22, SLC25A25, SLC25A45, SLC25A46, SLC25A51, SLC25A6, SLC26A1, SLC26A3, SLC27A4, SLC30A5, SLC34A1, SLC35A1, SLC35A2, SLC35A3, SLC35C1, SLC35F3, SLC37A3, SLC38A10, SLC38A12, SLC38A9, SLC39A11,
SLC39A13, SLC39A14, SLC39A9, SLC41A1, SLC46A1, SLC4A11, SLC4A7, SLC52A3, SLC5A12, SLC5A7, SLC67A1, SLC68A1, SLC6A1, SLC6A2, SLC71A2, SLC7A7, SLC8A1, SLC8A3, SLC9A6, SLC9B1, SLCO2B1, SLCO4A1, SLCO4C1, SLIT2, SMAD9,
SMARCB1, SMARCE1, SMPD2, SMPDL3B, SNAI2, SNAP29, SNRPG, SNRPN, SNTB1, SNTG1, SNX12, SNX13, SNX14, SNX17, SNX27, SNX33, SNX6, SOAT1, SOS1, SP8, SPAG9, SPARCL1, SPART, SPCS2, SPG7,
SPHK2, SPOCK3, SPRYD7, SPSB4, SPTAN1, SPTBN1, SPTBN5, SRBD1, SRD5A2, SRD5A3, SRPK3, SRRT, SSB, SSR1, SSR2, SSR3, SSR4, SSTR2, ST7, STAG2, STAM, STARD10, STARD3, STAT5B, STEEP1,
STIM1, STK10, STK11, STK25, STK3, STK32B, STOM, STOML1, STRADA, STRIP2, STRN3, STXBP5L, SUCLG2, SULF1, SULT1B1, SUMO1, SUSD2, SYMPK, SYN3, SYNGR1, SYNJ1, SYT1, TACR3, TAF1, TAF2,
TAGLN3, TAOK1, TAPT1, TBC1D10A, TBC1D15, TBC1D16, TBC1D23, TBC1D24, TBC1D2B, TBC1D9, TBCEL, TBCK, TBPL1, TBX1, TCAIM, TCERG1, TCP11L1, TDO2, TDP2, TEAD1, TEKT1, TENM2, TENT5C, TES, TFB1M,
TH, THOC1, THUMPD3, TIMM10, TIMM21, TINAGL1, TKTL2, TLK2, TLL1, TLN2, TM2D1, TM2D2, TM2D3, TM9SF2, TMCC1, TMCO4, TMED5, TMEM129, TMEM135, TMEM144, TMEM145, TMEM151A, TMEM161B, TMEM164, TMEM167B,
TMEM184B, TMEM185B, TMEM245, TMEM33, TMEM39A, TMEM41A, TMEM50B, TMEM67, TMEM68, TMEM87B, TMEM9, TMEM94, TMOD1, TMPPE, TMPRSS2, TMTC2, TMTC4, TMX1, TMX2, TMX3, TOE1, TOLLIP, TOM1L2, TOMM20, TOP2A,
TOR1B, TPH2, TPM1, TPPP2, TPRA1, TPST1, TRABD2B, TRAF5, TRAM1, TRAP1, TRAPPC9, TRIM23, TRIM71, TRIM9, TRIO, TRIP4, TRMT10C, TRMT2A, TRNT1, TRPA1, TRPC4, TRPC6, TRPM1, TSFM, TSLIG1,
TSPAN5, TSSK1B, TSSK4, TST, TTC21B, TTC36, TTC38, TTC39B, TTC7B, TTC8, TTF2, TTLL4, TTLL9, TUBA1A, TUBA1B, TUBA3E, TVP23B, TWNK, TXLNA, TXN2, TXNDC12, TXNRD2, TXNRD3, UBASH3B, UBE2F,
UBE2J1, UBE2Q2, UBE3B, UBL3, UBR2, UBR4, UBXN4, UBXN6, UGP2, UGT8, UNC119B, UNC13A, UNC45B, UNC5B, UNC79, UPP2, UQCC1, UQCRC1, UROC1, USP19, USP3, USP30, USP32, USP8, UTP14A,
VAMP1, VANGL1, VAPB, VAV3, VEPH1, VLDLR, VPS13D, VPS33B, VPS51, VRK1, VTA1, VWA8, WAPL, WDFY2, WDFY3, WDR18, WDR19, WDR20, WDR35, WDR37, WDR47, WDR7, WDR74, WDR83OS, WLS,
WNT16, WNT4, WNT5B, WWP1, XKR6, XPA, YIPF3, YIPF4, YJU2, YME1L1, YWHAZ, ZC2HC1B, ZCCHC4, ZDHHC16, ZDHHC24, ZDHHC3, ZER1, ZFAND2B, ZFPL1, ZFR, ZNF474, ZNF546, ZNF593, ZNF706, ZNHIT1,
ZYG11B

Gene list: Bilateria: Animals with bilateral symmetry
